GO term: 7S RNA binding
Species: Gallus gallus
Database: Gene Ontology annotations
Description: Binding to a 7S RNA, the RNA component of the signal recognition particle (SRP).
Identifier: GO:0008312
Parent terms: is a RNA binding
Aspect: molecular function
Evidence codes: IBA biological aspect of ancestor; IEA electronic annotation

Genes annotated directly (2):
- SRP54 (signal recognition particle 54): enables, IEA; IBA
- SRP72 (signal recognition particle 72): enables, IEA; IBA

Genes annotated directly: enables, IEA (4):
SRP19, SRP68, SRP14, SRP9
